autosomal dominant intellectual developmental disorder 61
Caenorhabditis elegans, Alliance of Genome Resources disease annotations

An autosomal dominant intellectual developmental disorder characterized by global developmental delay apparent in infancy with mildly impaired intellectual development, expressive speech delay, and behavioral abnormalities, including autism spectrum disorder and attention deficit-hyperactivity disorder (ADHD) that has material basis in heterozygous mutation in the MED13 gene on chromosome 17q23.

Identifier: DOID:0061034
Synonyms: autosomal dominant mental retardation 61; intellectual developmental disorder 61; MRD61
Parent terms: is a autosomal dominant intellectual developmental disorder
Evidence codes: IEA electronic annotation

Associated genes (1):
- let-19 (Mediator of RNA polymerase II transcription subunit 13): implicated via orthology, IEA based on MED13 (Hsa)
